endoribonuclease activity
Homo sapiens, Harmonizome dataset GO Molecular Function Annotations 2015

Catalysis of the hydrolysis of ester linkages within ribonucleic acid by creating internal breaks. (Gene Ontology, GO_0004521)

Link: http://amigo.geneontology.org/amigo/term/GO:0004521
Set type: molecular function

Genes (41):
POP5, DROSHA, RNASEL, POP7, POP4, DGCR8, TSN, AGO2, RNASE1, TSEN34, RNASEK, APEX1, RPP21, RNASE8, RNASEH2B, POP1, RPP25, MRPL44, ENDOV, DICER1, RPP40, EXO1, ENDOU, SMG6, AGO1,
CPSF3, RNASE2, RPP30, RNASET2, RPP38, TSEN15, RNASE4, FEN1, RNASEH1, RCL1, TSEN2, TSNAX, DBR1, ELAC1, ERN1, RNASEH2A
